# PMC4575611 F1

Organism: Homo sapiens
Source: Enrichr library PFOCR Pathways 2023
Set type: genes read from a pathway figure of a published paper
Resource: https://pfocr.wikipathways.org/

Genes (25):
- TLR3 (toll like receptor 3)
- IFI211
- IFI203
- IFI209
- IFI16 (interferon gamma inducible protein 16)
- IFI207
- IFI213
- CGAS (cyclic GMP-AMP synthase)
- IRAK1 (interleukin 1 receptor associated kinase 1)
- IRF7 (interferon regulatory factor 7)
- IFI208
- STAT2 (signal transducer and activator of transcription 2)
- IFI203-PS
- IFI205
- MYD88 (MYD88 innate immune signal transduction adaptor)
- IFI204
- TRAF6 (TNF receptor associated factor 6)
- IRAK4 (interleukin 1 receptor associated kinase 4)
- IRF3 (interferon regulatory factor 3)
- MNDAL
- IFI214
- TLR4 (toll like receptor 4)
- TRAF3 (TNF receptor associated factor 3)
- IFI206
- TLR9 (toll like receptor 9)

Study: PMC4575611
